Organism: Homo sapiens
Source: miEAA, miRWalk Diseases mature

microRNAs (1):
hsa-miR-155-5p

microRNA set: Peptic Ulcer
